# Aplasia/Hypoplasia of the lungs

Organism: Homo sapiens
Source: Enrichr library DisGeNET
Set type: genes associated with a disease
Resource: https://www.disgenet.org

Genes (16):
- CHRM3 (cholinergic receptor muscarinic 3)
- COL2A1 (collagen type II alpha 1 chain)
- DYNC2LI1 (dynein cytoplasmic 2 light intermediate chain 1)
- EVC (EvC ciliary complex subunit 1)
- EVC2 (EvC ciliary complex subunit 2)
- FGFR3 (fibroblast growth factor receptor 3)
- FLNB (filamin B)
- GLI1 (GLI family zinc finger 1)
- HOXD13 (homeobox D13)
- LETM1 (leucine zipper and EF-hand containing transmembrane protein 1)
- NELFA (negative elongation factor complex member A)
- NSD2 (nuclear receptor binding SET domain protein 2)
- SLC26A2 (solute carrier family 26 member 2)
- TRIP11 (thyroid hormone receptor interactor 11)
- WNT3 (Wnt family member 3)
- WT1 (WT1 transcription factor)
